endochondral ossification
Rattus norvegicus, Gene Ontology annotations

Replacement ossification wherein bone tissue replaces cartilage.

Identifier: GO:0001958
Parent terms: is a replacement ossification; part of endochondral bone morphogenesis
Aspect: biological process
Evidence codes: IBA biological aspect of ancestor; IEA electronic annotation; IEP expression pattern; IMP mutant phenotype; ISO sequence orthology; ISS sequence or structural similarity

Genes annotated directly (9):
- Dlx5 (distal-less homeobox 5): involved in, ISS; ISO
- Nab1 (Ngfi-A binding protein 1): acts upstream of or within, ISO | involved in, IEA
- Inppl1 (inositol polyphosphate phosphatase-like 1): involved in, ISS; ISO
- Tek (TEK receptor tyrosine kinase): involved in, IEP PMID:11735002
- Col10a1 (collagen type X alpha 1 chain): involved in, IMP PMID:10853827
- Bmp4 (bone morphogenetic protein 4): involved in, ISS; ISO
- Mmp13 (matrix metallopeptidase 13): involved in, IEP PMID:10646117; ISO
- Phospho1 (phosphoethanolamine/phosphocholine phosphatase 1): acts upstream of or within, ISO | involved in, IBA
- Nab2 (Ngfi-A binding protein 2): acts upstream of or within, ISO | involved in, IEA

Genes annotated directly: acts upstream of or within, ISO (24):
- Alpl (alkaline phosphatase, biomineralization associated)
- Bmp6 (bone morphogenetic protein 6)
- Bpnt2 (3'(2'), 5'-bisphosphate nucleotidase 2)
- Cbs (cystathionine beta synthase)
- Col1a1 (collagen type I alpha 1 chain)
- Col2a1 (collagen type II alpha 1 chain)
- Creld2 (CRELD disulfide isomerase 2)
- Csgalnact1 (chondroitin sulfate N-acetylgalactosaminyltransferase 1)
- Ext1 (exostosin glycosyltransferase 1)
- Fgf18 (fibroblast growth factor 18)
- Galnt3 (polypeptide N-acetylgalactosaminyltransferase 3)
- Gnas (GNAS complex locus)
- Gusb (glucuronidase, beta)
- Hspg2 (heparan sulfate proteoglycan 2)
- Ift80 (intraflagellar transport 80)
- Mef2c (myocyte enhancer factor 2C)
- Mef2d (myocyte enhancer factor 2D)
- Mmp14 (matrix metallopeptidase 14)
- Mmp16 (matrix metallopeptidase 16)
- Pex7 (peroxisomal biogenesis factor 7)
- Pthlh (parathyroid hormone-like hormone)
- Runx2 (RUNX family transcription factor 2)
- Sik3 (SIK family kinase 3)
- Smpd3 (sphingomyelin phosphodiesterase 3)

Genes annotated directly: involved in, ISO (8):
Enpp1, Cst5, Scx, Foxc1, Tmem119, Npr2, Col13a1, Nfix
